ABC-type transporter activity
Rattus norvegicus, Gene Ontology annotations

Primary active transporter characterized by two nucleotide-binding domains and two transmembrane domains. Uses the energy generated from ATP hydrolysis to drive the transport of a substance across a membrane.

Identifier: GO:0140359
Synonyms: ABC transporter; ABC-type efflux permease activity; ABC-type efflux porter activity; ABC-type transmembrane transporter activity; ABC-type uptake permease activity; ATP binding cassette transporter
Parent terms: is a ATPase-coupled transmembrane transporter activity
Child terms with annotated genes: ABC-type xenobiotic transporter activity (18); ABC-type polyamine transporter activity (2); ABC-type sulfate transporter activity (1); ABC-type vitamin B12 transporter activity (3); ABC-type oligopeptide transporter activity (1); ABC-type glutathione S-conjugate transporter activity (10); ABC-type bile acid transporter activity (3); ABC-type heme transporter activity (1); ABC-type peptide transporter activity (3); ABC-type fatty-acyl-CoA transporter activity (1); ABC-type sterol transporter activity (2); ABC-type alkanesulfonate transporter transporter activity (1); ABC-type iron-sulfur cluster transporter activity (1); ABC-type 3',5'-cyclic GMP transmembrane transporter activity (2)
Aspect: molecular function
Evidence codes: IBA biological aspect of ancestor; IEA electronic annotation; ISO sequence orthology; ISS sequence or structural similarity

Genes annotated directly (6):
- Abcc5 (ATP binding cassette subfamily C member 5): enables, IEA; IBA; ISO
- Abcb6 (ATP binding cassette subfamily B member 6): enables, IEA; ISS; ISO
- Abcc10 (ATP binding cassette subfamily C member 10): enables, IEA; ISO
- Abca8 (ATP binding cassette subfamily A member 8): enables, IEA; ISO
- Abcb10 (ATP binding cassette subfamily B member 10): enables, IEA; ISO
- Abcc1 (ATP binding cassette subfamily C member 1): enables, IEA; ISS; ISO

Genes annotated directly: enables, IEA (42):
Abca7, Abca14, Abcd2, Abcd1, Abca1, Abcc3, Abca16, Abca12, Tap1, Abcg2, Abca17, Abca8a, Abcg3l1, Abcb7, Abcg1, Abcd3, Abcb9, Abcg3l3, Abcg3l4, Abca3, Tap2, Abcb5, LOC134480646, Abcg3l2, Abcc2,
Abca13, Abcb8, Abca5, Abca15, Abcb4, Abca4, Abcg3, Abcg8, Abcg4, Abcg5, Abca6, Abcd4, Abcb1b, Abcb1a, Abca9, Abcb11, Abca2

Genes annotated directly: enables, IEA; IBA (6):
Abcc12, Abcc4, Abcc6, Abcc8, Abcc9, Cftr

Further genes annotated to more specific terms (7):
Atp13a3, Atp13a2, Lmbrd1, Ralbp1l3, Ralbp1l1, Ralbp1, Slc36a1
